# Memory Disorder, Spatial

Organism: Homo sapiens
Source: DisGeNET, curated associations
Class: Mental or Behavioral Dysfunction

Associated genes (43):
- ACHE (acetylcholinesterase (Yt blood group)): score 0.30; CTD; 1 papers
- APP (amyloid beta precursor protein): score 0.30; CTD; 16 papers
- AVP (arginine vasopressin): score 0.30; CTD; 1 papers
- BCL2 (BCL2 apoptosis regulator): score 0.30; CTD; 1 papers
- CHD1 (chromodomain helicase DNA binding protein 1): score 0.30; CTD; 1 papers
- CHRM1 (cholinergic receptor muscarinic 1): score 0.30; CTD; 1 papers
- CHRNA7 (cholinergic receptor nicotinic alpha 7 subunit): score 0.30; CTD; 1 papers
- COMT (catechol-O-methyltransferase): score 0.30; CTD; 1 papers
- DRD2 (dopamine receptor D2): score 0.30; CTD; 1 papers
- GABRA5 (gamma-aminobutyric acid type A receptor subunit alpha5): score 0.30; CTD; 1 papers
- GRPR (gastrin releasing peptide receptor): score 0.30; CTD; 1 papers
- HLA-DPB1 (major histocompatibility complex, class II, DP beta 1): score 0.30; CTD; 1 papers
- HTR1A (5-hydroxytryptamine receptor 1A): score 0.30; CTD; 1 papers
- HTR6 (5-hydroxytryptamine receptor 6): score 0.30; CTD; 1 papers
- HTR7 (5-hydroxytryptamine receptor 7): score 0.30; CTD; 1 papers
- IGF2 (insulin like growth factor 2): score 0.30; CTD; 1 papers
- IL1B (interleukin 1 beta): score 0.30; CTD; 1 papers
- INS (insulin): score 0.30; CTD; 1 papers
- LNPEP (leucyl and cystinyl aminopeptidase): score 0.30; CTD; 1 papers
- MAPT (microtubule associated protein tau): score 0.30; CTD; 5 papers
- MDK (midkine): score 0.30; CTD; 1 papers
- MIF (macrophage migration inhibitory factor): score 0.30; CTD; 1 papers
- NQO2 (N-ribosyldihydronicotinamide:quinone dehydrogenase 2): score 0.30; CTD; 1 papers
- NPY (neuropeptide Y): score 0.30; CTD; 1 papers
- PRKN (parkin RBR E3 ubiquitin protein ligase): score 0.30; CTD; 1 papers
- PNOC (prepronociceptin): score 0.30; CTD; 1 papers
- PSEN1 (presenilin 1): score 0.30; CTD; 2 papers
- REL (REL proto-oncogene, NF-kB subunit): score 0.30; CTD; 1 papers
- SLC6A3 (solute carrier family 6 member 3): score 0.30; CTD; 1 papers
- SLC6A4 (solute carrier family 6 member 4): score 0.30; CTD; 2 papers
- STAT3 (signal transducer and activator of transcription 3): score 0.30; CTD; 1 papers
- SYP (synaptophysin): score 0.30; CTD; 1 papers
- VEGFA (vascular endothelial growth factor A): score 0.30; CTD; 1 papers
- KL (klotho): score 0.30; CTD; 2 papers
- AKAP5 (A-kinase anchoring protein 5): score 0.30; CTD; 1 papers
- MAGI2 (membrane associated guanylate kinase, WW and PDZ domain containing 2): score 0.30; CTD; 1 papers
- SIGMAR1 (sigma receptor chaperone 1): score 0.30; CTD; 1 papers
- HRH3 (histamine receptor H3): score 0.30; CTD; 1 papers
- GIT1 (GIT ArfGAP 1): score 0.30; CTD; 1 papers
- CALY (calcyon neuron specific vesicular protein): score 0.30; CTD; 1 papers
- SPHK2 (sphingosine kinase 2): score 0.30; CTD; 1 papers
- SLC17A7 (solute carrier family 17 member 7): score 0.30; CTD; 1 papers
- SLC17A6 (solute carrier family 17 member 6): score 0.30; CTD; 1 papers

UMLS: C0751294
